Top 500 downregulated genes in human nasal epithelial cells with SARS-CoV-2 infection (WT, 8 hpi) from GEO GSE162131
Homo sapiens, Enrichr library COVID-19 Related Gene Sets 2021

Study: GSE162131
Set type: gene sets from coronavirus studies: infection signatures, host interactors and screen hits
Resource: https://maayanlab.cloud/covid19/

Genes (437):
SELL, CECR2, PLPP3, TMEM150C, PPP1R9A, MYLIP, ACSF2, NR3C2, ZNF862, CADPS2, MPP2, ZNF266, ATXN3, GGT2P, SREK1, GABARAPL1, SLC6A16, SLC1A5, DACT2, COL4A5, FGFR2, SLC25A36, MTRNR2L8, INSR, EXOC4,
MGAM, FOXO4, DHRS3, FNIP2, ACACB, HEMK1, CLK3, ALDH3A2, VPS13B, RORA, SEMA3C, SLC7A2, KLF15, FNIP1, VPS8, ZSWIM6, ZNF354C, TBC1D5, GPRASP3, GPALPP1, PLEKHG4, FOXN3, SKIC3, SIAE, NR1D2,
MCCC1, ZNF224, TTC14, NWD1, MATN2, PUM2, MMP19, PMM1, SYNPO2, CPT1A, POU2AF3, SLC2A5, RAB30, GDF15, N4BP2L2, CHL1, TCP11L2, EDA2R, ANKRD6, CARD8, TCEA3, PHF1, PCMTD2, GUCY1A2, FOLR1,
CDK19, SHMT2, ATF4, ATP6V1E2, SLC35F5, BNIP3, EYA2, PLCB4, TAGLN3, ADGRL3, JDP2, GPR155, RSL24D1, CERS4, CLIP4, DKK3, ANK3, STEAP2, KIAA0232, PAX6, GPRASP1, SLC40A1, FMO4, PGAP1, EIF4A2,
YPEL2, APOL6, CLEC7A, GK, TNFSF15, MR1, CLYBL, SLC28A3, PHYKPL, UBA7, KHDC4, DDX17, LOXL4, SESN2, TNRC6C, SLC1A4, TRIM38, ZNF300, ALDH1L2, RSRP1, IVNS1ABP, FAXDC2, DNAH5, CACHD1, RPS6KA2,
DDIT3, OLFML2B, SEMA6D, ZNF483, BTN3A1, F8, HTATIP2, OPHN1, ACSS1, GGT1, RASSF6, ATG14, PCP4L1, LRIG1, NCKAP5, RPS6KA5, ZNF75D, HECA, RCBTB2, LNX1, BCAS3, MACROD2, NUCB2, JMY, CPE,
DDB2, PGLYRP4, ZCWPW1, PYROXD2, IP6K3, RGS17, POU2AF1, KCNE1, TSHZ2, ADGRF5, SULF1, DLX4, ATP10B, WDR48, DTNA, BEX2, PHGDH, ADGRV1, SQSTM1, CD27, ULBP1, PLA2R1, WNT5A, DDR2, RAB26,
COA5, TRPV6, CCDC28A, VPS16, KIF21B, ADH1C, SLC9A9, FAAH2, ZBTB20, TTLL9, PCMTD1, TUBE1, CSRP2, ACSM3, PNRC1, PREPL, ZC3H12C, IGIP, PARD3B, HBP1, CCPG1, ING4, BCL2L11, TRIM22, CHAC1,
SLIT3, PYCR1, PCED1A, TMEM260, ZNF160, TP53BP1, TBC1D16, WSB1, BLTP1, HINT3, TFRC, MYCL, CGNL1, HMOX1, KCNH1, TBC1D32, DGLUCY, CBX7, STAT2, TGFBI, ZNF248, ZNF135, KCNE3, INPP5D, ABCG2,
RIT1, HRK, VEGFB, C2CD5, ABTB1, ERP29, C1R, PIK3AP1, DPYD, MPPED2, ZNF555, CALCOCO1, KIT, ALDH1A1, RNASEL, GPT2, PIK3IP1, PSAT1, SCG2, TNFSF10, BCL2, ELMOD3, ATF3, ADM2, PCK2,
MBTD1, ZNF680, NOS2, GTF2IRD2B, EPHX2, PHKB, SEC16B, CTSF, TTC39B, IMMP2L, CEBPG, ASNS, RETREG1, CIITA, GPRC5B, LDHD, WFDC5, SLC24A1, MAGED4, TRAPPC5, PLXDC1, SLC46A3, CACNB4, DQX1, ZNF345,
TXLNB, CFAP69, VPS41, DHX40, CA8, RIPOR3, RARB, DNAJA4, TOP1MT, ARMCX2, ZNF117, RAPGEF5, PCBP2, GRB10, ABHD14B, ITGA7, MPPE1, KLHL24, GTF2IRD2, LMCD1, PEX6, CEP68, FAM219B, DNAJC4, BAMBI,
DENND5A, NAALADL2, SIX4, ATM, SMIM10L2A, MECOM, EIF2S2, IFRD1, DLL1, RHBDL1, RAD51B, BCAT1, TIA1, INPP5B, GATM, ZFP14, LOC102724560, DNASE2, CDKN1B, BCAS1, SLC7A7, SNTB1, PRR5L, HERPUD1, XPC,
FBXO32, TRO, ADD3, ETFDH, PPIP5K2, MTHFD2, CLIC4, FRMPD2, KRT15, NUPR1, MFAP2, CREBRF, ZFAND5, ADH1B, MKRN1, ARHGAP20, TTC28, MAP2K6, TRANK1, CAVIN2, ATP13A4, ZFYVE1, ADH7, GPX8, COL5A2,
TMEM47, C1S, AMY2B, CCNG2, USP49, TESK2, ALDH3A1, CLK1, MAGED4B, CA11, PXDC1, CEP290, WDR19, PPIP5K1, ZKSCAN1, CBS, MXI1, RIC3, BACH1, TBCK, TGIF1, YPEL5, ADHFE1, MANBA, HMCN1,
XPOT, ACKR3, ME3, GNG7, FTL, NBEA, ABCA5, ALDH2, UGT1A7, RCN1, FMO1, ZNF84, ECM2, PLCG2, ANKRD10, EIF1, PMAIP1, PBXIP1, CHD6, RALGPS1, SVOPL, SENP7, AKTIP, ZBTB26, STC2,
AIF1L, PPM1K, TTC21B, REL, NBPF11, ABCA1, CH25H, SEL1L3, TM6SF1, NFATC4, KCTD7, SPARCL1, ALPK1, CFTR, UGT2A1, PXK, RCBTB1, FAM111A, LMBRD2, FBXO34, C1QTNF6, AIG1, ERMAP, DCAF11, LYN,
MAP1LC3B, IL11RA, HHAT, PGPEP1, LURAP1L, ZNF577, FBXO44, SLC6A9, KITLG, ZNF512, ZNF419, CNTNAP3B
